PMC5770391 F4
Homo sapiens, Enrichr library PFOCR Pathways 2023

Study: PMC5770391
Set type: genes read from a pathway figure of a published paper
Resource: https://pfocr.wikipathways.org/

Genes (10):
ACLY PCX CS DLST OGDH PC FLNB DLAT DLD FH
